tRNA (adenine(58)-N1)-methyltransferase activity
Sus scrofa, Gene Ontology annotations

Catalysis of the reaction: adenosine(58) in tRNA + S-adenosyl-L-methionine = H+ + N(1)-methyladenosine(58) in tRNA + S-adenosyl-L-homocysteine.

Identifier: GO:0160107
Synonyms: tRNA (adenine(58)-N(1))-methyltransferase activity; tRNA (m(1)A(58)) methyltransferase; tRNA m(1)A(58) methyltransferase
Parent terms: is a tRNA (adenine) methyltransferase activity
Aspect: molecular function
Evidence codes: IBA biological aspect of ancestor; IEA electronic annotation

Genes annotated directly (2):
- TRMT61A (tRNA methyltransferase 61A): enables, IEA; IBA
- TRMT61B (tRNA methyltransferase 61B): enables, IEA; IBA
